Organism: Homo sapiens
Source: DSigDB
Evidence: PubChem bioassay activity

Targets (1):
- CYP1A2 (cytochrome P450 family 1 subfamily A member 2)

Compound: 2-(4-methylpiperazin-1-yl)quinoline
